Gene group: Csk family tyrosine kinases
Species: Homo sapiens
Database: HGNC gene groups
Description: References: PMID:9140060.
Identifier: HGNC group 1460
Parent terms: subgroup of Non-receptor tyrosine kinases

Members (2):
- CSK (C-terminal Src kinase)
- MATK (megakaryocyte-associated tyrosine kinase)
